SPATA31F1 (Homo sapiens): relations recorded in curated interaction databases

SPATA31F1 interacts with CRK (IntAct/BioGRID) [PMID 35044719].